Factor: ZNF451 (zinc finger protein 451)
Species: Homo sapiens
Database: ChIP-Atlas target genes
Method: ChIP-seq peaks within 1 kb of the transcription start site, averaged over public experiments; at most 1,000 genes are listed

Genes ranked by mean peak score (1000):
NPAS4 IQSEC3 XKR7 HTR5A RANBP3 CPLX2 RAB37 MTRNR2L2 CELSR3 BARHL1 L1CAM NTSR2 CHGB INSM2 GLRA1 MTRNR2L8 ABCC6 PTPRS EPHA10 SCRT1 LEMD3 HES3 CDIP1 ENO1 AATF
MAPK8IP2 SLC7A6OS PRMT7 SCRT2 EIF4A3 HMGA1 SNAP25 HDAC2 HEMK2 CCDC92B STX16 RABGGTA UBE2Q1 DTD2 H4C12 SRRM3 PMS2 AIMP2 HPCA KLF11 ANKRD36 KATNA1 IKZF3 RNF130 LHFPL5
GCFC2 CACYBP UNC80 NUF2 EVI5 CHRNB2 LRRC59 RFC1 CERS6 GTF3A RBM28 KCNK12 PTDSS1 MTERF3 KANSL3 PLD6 PUM2 ODC1 PMVK KDM3A LAMP1 TRIM44 SCFD1 ACAD9 CMTR2
EPM2A PHF3 WASHC2C METTL9 EFCAB13 MIPOL1 DNAJC6 POLE4 GDAP1L1 TDRD7 SEZ6 LRRC37A3 MOB4 NHLRC1 CCDC88A ANKRD36C NDUFAF5 ESF1 SRSF6 MFF FAM227B DTWD1 DCP1A STK25 WTAP
USP14 SOD2 FOXJ3 H4C11 RSPH3 GTF3C3 CCNL1 AGPS ABCA3 RPL31 SAYSD1 ATIC ZFR E2F6 TBC1D13 HBQ1 STX18 NPPB DHRS4L2 STAT3 RANBP2 DPY19L4 RRP1B HSF2BP ENOSF1
HEATR5A MMP24 HDAC4 DHDDS FEM1C MTF2 STMN3 RMND5A GPCPD1 TIGD1 EIF4E2 SST PTP4A2 NCOA5 MAP1LC3B FBXO31 NBPF1 SLC25A36 TMX3 CCDC102B ANK1 HECTD1 BRMS1L GDI2 ZNF337
PIK3R3 PEX3 MRPL44 ADAT2 TRIP4 TMEM106B PET117 KAT14 SCAND1 PDE1C COPS8 NEURL2 CTSA PLEKHM3 SLC25A10 ZNF23 KRI1 BICDL1 NOL7 GOT2 CEP295 SPOP SLBP TRMT6 MED23
MCM8 LTV1 C17orf75 VGF FMNL3 ACBD6 CSTF1 AURKA ANAPC11 ALYREF HAPSTR1 ARFGAP3 ACY1 CNPY3 ZNF721 TRMT61B PIGG GRM1 NT5DC1 OGDHL TMEM242 DDX1 CASC3 DYNLT2 PKP4
ERMARD ATRN IPO4 HLCS AAR2 TM9SF1 XPO5 SGTA POLH WDSUB1 SLC44A1 EBAG9 ROMO1 NFS1 MCUR1 ANKAR NOC3L RMDN2 PGRMC2 VWC2L POLR3E HDDC2 ZC3H6 PDHB MRPS31
CHGA CCDC88C SEH1L COPS7B USPL1 MRPL58 HMGB1 UTP11 CDC16 FAAH AIP TSEN15 ZSCAN30 AKAIN1 SCAF11 NDUFA12 ESCO1 VAPB SAR1B IRF9 ZCCHC3 PYURF PIGY NFAT5 HERC3
PPP4R3A CNPPD1 RPS7 LUC7L NSUN5 NRL TUBGCP3 SUPT3H JPT1 CLN5 FOXRED2 URGCP UBE2D4 SLC25A13 RAP2B FTCDNL1 XYLB USP37 PSMF1 HSPE1-MOB4 HSPE1 HSPD1 CNOT9 NOP14 NCOA3
GRK4 NME1-NME2 NME1 ERN1 SGF29 AP3S2 SCGN NDUFA10 LOC112694756 TMEM181 MNAT1 KIZ TMEM14A MRPL3 PCNA EDEM2 WDR43 MAT2A NET1 SMARCD2 HEXA EPB41L4B CNTRL C5 RNASEH1
PYGB CHRM4 NDUFS3 KBTBD4 NSFL1C HHIPL1 DNAH14 CCDC85C WASHC4 MLLT1 PPP1CB ATP5F1E SLC39A3 NPRL2 CYB561D2 SLC25A21 NUP54 DHX40 PIGF INTS12 GSTCD CRIPT ZGPAT SOS1 ARFRP1
RAD54L2 TRAF6 TOMM20L RAG1 MRPS35 MARCHF8 EFHD1 EEF2K AKAP10 ZNF84 BIRC6 SSNA1 CLK1 ANAPC2 ACTR5 SRP54 GORASP2 THUMPD2 RPL10A TMEM268 CCDC107 ZNG1A RAB4A ZNF3 SVOP
STEAP1 HM13 ATP6V1B2 SPTSSA RBM12 PGBD2 MAPK8 DNAJC11 CPNE1 EEA1 FUT8 PHF1 DCAF10 B3GAT2 ZNF783 LOC110384692 C4B_2 C4B C4A VDAC3 USP4 CEP192 CDCA7 WDR35 TMX4
NAA20 MC1R EIF2AK1 ALG1 TTPAL TMEM186 PMM2 TOB1 TMEM14B FRA10AC1 NCKAP1 DNA2 CTNNB1 CDC73 TRPM7 PSMA1 PDE3B MRPL21 IGHMBP2 CALM1 SFT2D3 POLR2J3 PKIG ESYT3 COMMD1
CLN6 CCT4 BCL7C ZSCAN12 SYP SLC35A3 ANKRD36B TOB2 VPS33A RBM45 HAAO DHRS4 ADAM17 RGPD8 RGPD6 RGPD5 COPS6 FERMT1 ABCA5 TSEN54 TRMU SCNN1G SARAF DCAF11 CASKIN2
TSN KCNH1 TINF2 ADGRG6 RNF149 PRKDC OPA1 NAGK MCM4 EBPL ZNG1B TCFL5 ARL5A VPS16 PCED1A GEMIN7 VRK2 PRKRA PJVK FITM2 CKLF-CMTM1 CKLF CBFA2T2 C6orf89 ZNF292
MOGAT1 H2BC17 H2AC17 ATXN2L MSL2 CISD1 ZBTB35 WDR36 H4C15 H4C14 PPA2 GMCL1 FBXO4 FLOT1 DIABLO ASCC3 ZKSCAN8 PSMD7 NDUFAB1 HS1BP3 KCNH6 GGACT G6PC3 FAM177A1 ZNF451
WRNIP1 GTF2H2 ZNF219 TRIM33 PCMTD2 AHI1 EXD1 CHP1 TTLL4 HBS1L GTF2H2C_2 QTMAN GRIA2 TXNDC9 SNRPD1 PTPRN GID8 FANCL EIF5B DUSP28 DIDO1 CIMIP6 ANKMY1 NDUFS7 HES6
G2E3 DR1 TMEM68 TGS1 RAB5IF PMS1 ORMDL1 MAP4K5 C15orf61 ATL1 WFDC3 RAB10 DNTTIP1 CRNKL1 CFAP61 AVPI1 PGBD5 OLA1 MYH7B GSS SACK1D NPM1 NFKBIA NFE2L2 NABP1
LDAH LARP1 BNIP3 XRN2 TVP23C SEC14L1 MRPS23 MRPL40 LRP2BP HIRA HEXD GPT2 ERLIN1 ANKRD37 TMA16 BCL7B TEX14 SEC23A RAD51C PIMREG MED31 EIF2B3 C17orf100 TMEM230 SLC35F5
CYP20A1 USP30 GGA2 ERCC5 EPHX2 DDX46 IFT38 ACSL3 VPS9D1 PREPL PGD MLH3 CAMKMT C10orf88 ZNF770 VPS4A SLC12A5 PEDS1-UBE2V1 PEDS1 DUS1L SLC7A5 LMCD1 CTXN1 CCDC83 STARD4
PTPN4 P4HB DNAJC10 ZNF843 ZNF410 RTF2 POGK MRTFB KIF16B TULP3 TRIM8 PHYHIPL FAM162A EEF1AKMT1 CFL2 MIX23 CC2D1A BRME1 ARL6IP1 ABCB6 GMDS TAMM41 SNRPB DPY30 ASAP1
AGFG1 ABHD12 TBC1D19 NOP9 MYO1B MSH5 DHRS1 CFDP1 USP42 THUMPD3 SAXO1 RRAGA MPHOSPH10 MCEE FZD5 FBXO33 CSE1L THNSL1 PSMD12 PCK2 RLF RAD50 PLOD1 LATS1 LAMTOR5
H4C3 RRN3 PCIF1 ZFYVE27 TARS3 PSMD3 PDS5A DGCR8 AURKAIP1 ATAD2B RBM18 MRRF MRPL17 AMER3 STAT1 SNAP47 SHQ1 PNPT1 JMJD4 DCLRE1C CIAO3 ZNF473 VRK3 UBE2D3 THEM6
POLR2C NUDT15 H4C4 CISD2 MRPL53 DBI C2orf76 ARPP19 ZFYVE9 EEF1AKMT2 COPS7A R3HCC1 MIA2 COQ9 CIAPIN1 ANKEF1 SUMF2 PEBP1 MARCHF4 ZFP1 TSPAN10 SEC24A NPLOC4 NOB1 ITPRID2
CETN3 RNF227 SRPK1 MTHFD2 MRPL39 NREP SPMIP6 ZNF248 TOMM34 STAG1 ZNF341 USP36 TMEM169 RABL2B PECR CCDC171 C6orf136 RWDD1 RIOK1 NDUFC2-KCTD14 NDUFC2 MTHFD1L KCTD18 ING5 CAGE1
XKR9 STK4 PPP1R3C MRPL38 LACTB2 KAT5 MRS2 KHDRBS1 GARS1 QTGAL SURF6 IGFBP4 GXYLT1 MBIP DCPS CDC27 TOM1L1 SLC9B1 RPL37A CPQ RPS15 PPIL4 OSTM1 JMJD1C CLCN7
BUD13 AK2 NOXA1 NDUFAF1 KIAA1586 CCT2 ANAPC1 UBE2V2 SNX17 SMARCA4 RUSF1 PSME4 MRPL16 HINT3 EIF2B4 CCNDBP1 ACYP2 FAABTP PLS1 LOC100287896 LIPT2 FAN1 PRMT2 PINX1 CCDC138
IFT56 STXBP6 PLEKHG4 HNRNPDL GCA ENOPH1 USP40 NOL10 MARCHF7 LDHA CTSH PIGU NR1D1 LENG8 GNPNAT1 EXD2 CSNK2A1 SMIM26 GNPDA2 FAM163B ZSWIM7 TTC19 SMIM8 SETD6 MOGS
ELOA DNPH1 CPPED1 YPEL1 P4HA1 KDM1A DSN1 DPP8 TRAK2 STRADB SPAG4 RHOB POR POLR2D MYLIP GTF2H3 EIF2B1 VARS1 THAP9 SNRPB2 SLC39A13 SEC31A NEU4 LCLAT1 KIAA1958
HSDL2-AS1 BBS5 SRP68 SHLD2 RPF2 MIEN1 L3HYPDH JKAMP GLUD1 AMZ2 AKAP9 TRIM74 TENT4B STEAP2 SRSF11 SESN1 NCOA4 MPHOSPH6 LSM2 KNOP1 EZH1 CHD1L CEP68 TMEM70 THOC3
SLC25A51 SERINC5 LRRC57 HAUS2 TSLIG3B FAAP20 AP3B2 MMAA LACC1 FGFBP3 CYB5R4 CCDC122 AFF4 VTA1 NMBR GTF2H2C GMNN GCHFR BTG3 AGMAT SNX5 NAE1 MGME1 MFAP3 FAM114A2
DTNBP1 DIMT1 COMMD2 ARL2BP ZNF212 UBR4 TMEM170B TAF3 REX1BD PSMD14 NNT MAPK1IP1L ELOVL3 DDX42 CCDC47 TUBB2A SRSF1 SRD5A3 HSF4 GZF1 DCXR DCP1B ZNF280D FAM228B SLC30A6
PRICKLE4 FRS3 ANO10 ABHD5 ZNF644 TMEM167B TBCD PDZD9 NFKBIZ ESD CLEC16A ZNF696 TVP23B STMP1 SF3A3 PPP1R12A DUS2 DDX28 ARFGEF2 RNF146 POLR1B PARL OXSM NGLY1 HMGN3
GTF2E2 TSSC4 TM2D3 SEC13 NMI SLC71A1 LGMN UCHL5 RO60 FN1 XTBD1 CCN2 ATP7B ALG11 RBBP9 PPM1D PCNX4 PCBD2 LRP12 FILIP1L ADSL TMEM179 SNAI1 NUBP1 NSG2
FBXL17 APOB NUS1 MCOLN1 FGGY VAMP4 TTC7A SPRYD7 SOX12 RNF114 PRMT5 NXF1 NOL11 MCFD2 H1-4 CILK1 WDFY1 TTC33 TPD52L2 SUGP2 PHF10 GATAD2A CUL5 CPSF1 ARMC6
TOP3B TENT4A TEFM RDH14 PGAM5 GTF3C4 DDX31 CENPS-CORT CENPS CENPBD1P CDK5RAP3 CDK5RAP1 CAB39 TRAPPC8 STK38 PAQR7 MDP1 FAM161B ERCC6L2 COQ6 YTHDF1 RRP8 RIF1 ILK EXOSC6
ERLIN2 COG7 ZNF621 TMEM177 SRSF2 REL PDCD6IP NAPB MFSD11 MDN1 MAP2K1 LOC100289561 AGL WDR45B TIGD6 TEX10 NANP KPNB1 KCNS2 HMGXB3 DSP DNMT3A AGK TUBA1B RNF115
